# Alopecia, Male Pattern

Organism: Homo sapiens
Source: Enrichr library GeDiPNet 2023
Set type: genes associated with a disease
Resource: http://gedipnet.bicnirrh.res.in/

Genes (59):
ABCC2, AR, ARL17B, BRD4, CIROZ, CRH, CRHR1, DKK2, DPY30, DRAIC, EBF1, EDA2R, EDAR, EIF3E, EMC2, FAF1, FAM53B, FGF5, GORAB, GORAB-AS1, HDAC9, HEPH, HOXD-AS2, HR, IRF4,
KANSL1, KLF15, LINC00670, LINC01427, LINC01432, LINC02210-CRHR1, LRMDA, MAPT, MAPT-AS1, MEMO1, MKLN1, MKLN1-AS, MRPS22, MTHFR, OFCC1, OPHN1, PARP1, PKMP2, PRKAR1A, RHOA, RSPO2, RUNX1, SLC14A2, SPPL2C, SRD5A2,
SSPN, SUPV3L1, TBX15, THADA, TNFRSF10A, VDR, WNT10A, ZDHHC13, ZFP36
